microRNA set: endoplasmic reticulum unfolded protein response
Species: Homo sapiens
Database: miEAA, miRPathDB GO Biological process mature

microRNAs (15):
hsa-miR-124-3p, hsa-miR-26b-5p, hsa-miR-200c-3p, hsa-miR-29a-3p, hsa-miR-494-3p, hsa-miR-298, hsa-miR-95-3p, hsa-miR-206, hsa-miR-6732-5p, hsa-miR-448, hsa-let-7c-5p, hsa-let-7a-5p, hsa-miR-29b-3p, hsa-miR-29c-3p, hsa-miR-3664-3p
